GO term: hormone transport
Species: Bos taurus
Database: Gene Ontology annotations
Description: The directed movement of hormones into, out of or within a cell, or between cells, by means of some agent such as a transporter or pore.
Identifier: GO:0009914
Parent terms: is a transport; is a regulation of hormone levels
Child terms with annotated genes: hormone secretion (31); thyroid hormone transport (7)
Aspect: biological process
Evidence codes: ISS sequence or structural similarity

Genes annotated directly (1):
- SLC22A9 (solute carrier family 22 (organic anion transporter), member 9): involved in, ISS

Further genes annotated to more specific terms (38):
- ADCYAP1 (adenylate cyclase activating polypeptide 1)
- CDK16 (cyclin dependent kinase 16)
- CPLX3 (complexin 3)
- EDN1 (endothelin 1)
- EXOC3L1 (exocyst complex component 3 like 1)
- FAM3B (FAM3 metabolism regulating signaling molecule B)
- FKBP1B (FKBP prolyl isomerase 1B)
- FSHB (follicle stimulating hormone subunit beta)
- FSHR (follicle stimulating hormone receptor)
- GH1 (growth hormone 1)
- GHRH (growth hormone releasing hormone)
- HNF1A (HNF1 homeobox A)
- HNF1B (HNF1 homeobox B)
- INHBA (inhibin subunit beta A)
- INS (insulin)
- KCNQ1 (potassium voltage-gated channel subfamily Q member 1)
- MAFA (MAF bZIP transcription factor A)
- NIBAN2 (niban apoptosis regulator 2)
- PARK7 (Parkinsonism associated deglycase)
- PRKACA (protein kinase cAMP-activated catalytic subunit alpha)
- PRL (prolactin)
- PTPRN (protein tyrosine phosphatase receptor type N)
- RAB11B (RAB11B, member RAS oncogene family)
- RAB11FIP2 (RAB11 family interacting protein 2)
- RAB1A (RAB1A, member RAS oncogene family)
- SELENOT (selenoprotein T)
- SERPINA7 (serpin family A member 7)
- SLC16A10 (solute carrier family 16 member 10)
- SLC16A2 (solute carrier family 16 member 2)
- SLC17A4 (solute carrier family 17 member 4)
- SLC30A8 (solute carrier family 30 member 8)
- SLCO1C1 (solute carrier organic anion transporter family member 1C1)
- SLCO4A1 (solute carrier organic anion transporter family member 4A1)
- SNAPIN (SNAP associated protein)
- SNX19 (sorting nexin 19)
- TUBB1 (tubulin beta 1 class VI)
- VIP (vasoactive intestinal peptide)
- WNK4 (WNK lysine deficient protein kinase 4)
